activin A complex
Homo sapiens, Gene Ontology annotations

A nonsteroidal regulator, composed of two covalently linked inhibin beta-A subunits (sometimes known as activin beta-A or activin/inhibin beta-A).

Identifier: GO:0043509
Parent terms: is a activin complex
Aspect: cellular component
Evidence codes: IDA direct assay

Genes annotated directly (1):
- INHBA (inhibin subunit beta A): part of, IDA PMID:12660162; IDA PMID:7890768
